Set: Phenytoin
Species: Homo sapiens
Database: Harmonizome dataset DrugBank Drug Targets
Description: A imidazolidine-2,4-dione that consists of hydantoin bearing two phenyl substituents at position 5. (Chemical Entities of Biological Interest Ontology, CHEBI_8107)
Link: http://www.drugbank.ca/drugs/DB00252
Set type: drug
Association: protein-drug associations by manual literature curation
Measurement: association by literature curation

Genes (15):
- CYP2C9 (cytochrome P450 family 2 subfamily C member 9)
- SCN5A (sodium voltage-gated channel alpha subunit 5)
- ALB (albumin)
- CYP3A7 (cytochrome P450 family 3 subfamily A member 7)
- CYP2C8 (cytochrome P450 family 2 subfamily C member 8)
- CYP11B1 (cytochrome P450 family 11 subfamily B member 1)
- CYP2C19 (cytochrome P450 family 2 subfamily C member 19)
- SLCO1C1 (solute carrier organic anion transporter family member 1C1)
- ABCB1 (ATP binding cassette subfamily B member 1)
- ABCC2 (ATP binding cassette subfamily C member 2)
- CYP3A5 (cytochrome P450 family 3 subfamily A member 5)
- SCN1A (sodium voltage-gated channel alpha subunit 1)
- CYP2B6 (cytochrome P450 family 2 subfamily B member 6)
- CYP2C18 (cytochrome P450 family 2 subfamily C member 18)
- CYP3A4 (cytochrome P450 family 3 subfamily A member 4)
